Organism: Homo sapiens
Source: Harmonizome dataset GeneRIF Biological Term Annotations
Set type: biological term
Association: gene-biological term associations from literature-supported statements describing functions of genes
Measurement: association by literature curation

Genes (107):
AGTR1, AGTR2, AHR, AKT1, ATM, BCL2, BUB1B, CASR, CCL2, CCND1, CD40LG, CDH1, CDH17, CEL, CLIC1, CPT1A, CRHR2, CRP, CTNNA1, CTNNB1, CYP19A1, CYP3A4, DKK1, EIF4E, ENG,
ESM1, ESR1, FASN, FGF23, FLNA, FLT1, FOXP3, FYN, GALNT3, GH1, GHRH, GHRHR, GKN2, GLS, GLUD1, GNAS, GNRH2, GRPR, HDAC3, HGS, HIF1A, HLA-G, IDO1, IFNG, IFNGR1,
IFNGR2, KDR, KIF4A, KISS1, KISS1R, L1CAM, LDHA, LEPR, MAD2L1, MAGEA1, MAPK14, MIR21, MLH1, MMP1, MMP9, MRC1, MSI1, MUC16, MYC, NCOA3, NCOR2, NES, NR3C1, NRP2, PAEP,
PCK1, PDGFRB, PLCB2, PMS2, PRL, PTGS2, PTN, RB1, RET, RRM1, SARAF, SCG2, SFN, SIGLEC15, SLC1A5, SPARC, SSTR2, TGFB1, TIMP1, TIMP2, TNF, TP53, TP63, TP73, TRPC6,
TYMP, UCN, UHRF1, VAV1, VEGFD, VIP, XDH

Gene list: tumoral
